GeneRIF Biological Term Annotations
Organism: Homo sapiens
Source: Harmonizome
Statements describing functions of genes distilled from biomedical publications

IL6, RHO, VEGFA (cystoid)
FURIN, GSK3B (phe67)
CLCN2, HEPACAM, MCL1, MLC1 (megalencephalic)
DAAM1, MIR137, MIR217, MIR363, MIR4792, MIR490 (mir490)
CYP2E1, HMOX1 (p4502e1)
TP63, TP73 (ebd)
CLN3, DEFB4A, HEXB, TPP1 (ted)
GIPC3, TSPEAR (audiogenic)
MIR193A, MIR23A, MIR338, MIR574 (mir3385p)
KRT4, SOX2, SRRD (srr1)
PIK3C3, RAB5A (scv)
ARID3A, BANP, GTF2I, RAB4A, SOX11 (bright)
ABCC10, TK1, TK2, TNFRSF1A (dideoxycytidine)
CTSC, DPP4 (msh522)
CD320, MTHFR, TCN1, TCN2 (transcobalamin)
KIF21A, UGT1A1 (gunn)
PLAU, PLAUR, S100B, SERPINE1 (bloodbrainbarrier)
CHRFAM7A, CHRNA7 (chrfam7a)
ANKH, PTH, SPP1, TLR2 (dihydrate)
CD38, IL10 (g10)
ABHD12, ABHD6 (mags)
FAR1, FAR2 (wax)
ADH1B, ALDH2, HCAR1, IL6ST, LIF, PAEP (flushing)
CLU, CYP2D6 (ropivacaine; The piperidinecarboxamide obtained by the formal condensation of N-propylpipecolic acid and 2,6-dimethylaniline. (Chemical Entities of Biological Interest Ontology, CHEBI_60802))
EP300, GTF3C1 (tfiiic)
ACAN, MMP13, MMP3 (osteochondritis)
CHD8, FGFR3, TSC2 (forehead)
GPR119, GPR39 (phev13)
ARMS2, CFH (p305x108)
MAPK1, MAPK14 (l16)
